Relations of Homo sapiens GPD1L in MSigDB transcription factor motif sets, through Pathway Commons

GPD1L has its expression controlled by E2F1; MYOD1; NHLH1; SP1; TCF3.